Set: phagocytic
Species: Homo sapiens
Database: Harmonizome dataset GeneRIF Biological Term Annotations
Set type: biological term
Association: gene-biological term associations from literature-supported statements describing functions of genes
Measurement: association by literature curation

Genes (70):
- TNFSF14 (TNF superfamily member 14)
- CCL3 (C-C motif chemokine ligand 3)
- P2RX4 (purinergic receptor P2X 4)
- MERTK (MER proto-oncogene, tyrosine kinase)
- NOX1 (NADPH oxidase 1)
- ITGAM (integrin subunit alpha M)
- MMP14 (matrix metallopeptidase 14)
- CFTR (CF transmembrane conductance regulator)
- WAS (WASP actin nucleation promoting factor)
- FCGR2B (Fc gamma receptor IIb)
- CD36 (CD36 molecule (CD36 blood group))
- ITGB5 (integrin subunit beta 5)
- LGALS1 (galectin 1)
- SCN5A (sodium voltage-gated channel alpha subunit 5)
- CFP (complement factor properdin)
- DTNA (dystrobrevin alpha)
- SNX3 (sorting nexin 3)
- MARCO (macrophage receptor with collagenous structure)
- CCR8 (C-C motif chemokine receptor 8)
- FCGR2A (Fc gamma receptor IIa)
- RAB11FIP1 (RAB11 family interacting protein 1)
- ACAT1 (acetyl-CoA acetyltransferase 1)
- FNBP1 (formin binding protein 1)
- TLR2 (toll like receptor 2)
- SFTPA1 (surfactant protein A1)
- IL17A (interleukin 17A)
- ACE (angiotensin I converting enzyme)
- HSPA1A (heat shock protein family A (Hsp70) member 1A)
- APP (amyloid beta precursor protein)
- CAV1 (caveolin 1)
- BECN1 (beclin 1)
- PDCD1 (programmed cell death 1)
- CYBB (cytochrome b-245 beta chain)
- DAG1 (dystroglycan 1)
- APBB1IP (amyloid beta precursor protein binding family B member 1 interacting protein)
- AGT (angiotensinogen)
- RAC1 (Rac family small GTPase 1)
- ANXA1 (annexin A1)
- DAAM1 (dishevelled associated activator of morphogenesis 1)
- DNM2 (dynamin 2)
- VIM (vimentin)
- STAB1 (stabilin 1)
- ANPEP (alanyl aminopeptidase, membrane)
- TNFRSF6B (TNF receptor superfamily member 6b)
- CD209 (CD209 molecule)
- PLG (plasminogen)
- PPARG (peroxisome proliferator activated receptor gamma)
- IQGAP1 (IQ motif containing GTPase activating protein 1)
- ITLN1 (intelectin 1)
- SYK (spleen associated tyrosine kinase)
- MRC1 (mannose receptor C-type 1)
- CDC42 (cell division cycle 42)
- TF (transferrin)
- SIRT1 (sirtuin 1)
- EZR (ezrin)
- RAC2 (Rac family small GTPase 2)
- HP (haptoglobin)
- NCF4 (neutrophil cytosolic factor 4)
- F13A1 (coagulation factor XIII A chain)
- AIRE (autoimmune regulator)
- WIPF1 (WAS/WASL interacting protein family member 1)
- MFGE8 (milk fat globule EGF and factor V/VIII domain containing)
- CD163 (CD163 molecule)
- CYB5R3 (cytochrome b5 reductase 3)
- PRKCA (protein kinase C alpha)
- MMP25 (matrix metallopeptidase 25)
- ITGAX (integrin subunit alpha X)
- VSIG4 (V-set and immunoglobulin domain containing 4)
- IFNG (interferon gamma)
- ITGB2 (integrin subunit beta 2)
